# short-rib thoracic dysplasia 10 with or without polydactyly

Organism: Homo sapiens
Source: Rat Genome Database disease ontology annotations
Evidence codes: IAGP association of genotype and phenotype

An asphyxiating thoracic dystrophy that has material basis in homozygous or compound heterozygous mutation in the IFT172 gene on chromosome 2p23.

Genes annotated directly (3):
- LOC126806174: IAGP from ClinVar PMID:28492532
- IFT172 (intraflagellar transport 172): IAGP from ClinVar; IAGP from OMIM; IAGP from ClinVar PMID:16199547; 6 more
- KRTCAP3 (keratinocyte associated protein 3): IAGP from ClinVar PMID:28492532

Identifier: DOID:0110091
Synonyms: SRTD10
Parent terms: is a asphyxiating thoracic dystrophy; is a autosomal recessive disease
